# crossover junction DNA endonuclease activity

Organism: Saccharomyces cerevisiae S288C
Source: Gene Ontology annotations
Aspect: molecular function
Evidence codes: EXP inferred from experiment; IBA biological aspect of ancestor; IDA direct assay; IEA electronic annotation; IMP mutant phenotype; NAS non-traceable author statement

Catalysis of the endonucleolytic cleavage at a junction such as a reciprocal single-stranded crossover between two homologous DNA duplexes (Holliday junction).

Genes annotated directly (6):
- CCE1 (cruciform cutting endonuclease): enables, EXP PMID:8609627; IEA
- MMS4 (Mms4p): contributes to, IDA PMID:17363897
- MUS81 (Mus81p): contributes to, IDA PMID:17363897 | enables, IEA
- RAD55 (putative DNA-dependent ATPase RAD55): contributes to, IBA
- SLX1 (endonuclease): enables, IBA
- YEN1 (crossover junction endodeoxyribonuclease): enables, IDA PMID:19020614; IMP PMID:19020614; IEA

Complexes and other annotated entities (1):
- MUS81-MMS4 structure-specific endonuclease complex: enables, NAS PMID:15590332

Identifier: GO:0008821
Synonyms: crossover junction endodeoxyribonuclease activity; crossover junction endoribonuclease activity; endodeoxyribonuclease RUS activity
Parent terms: is a DNA endonuclease activity, producing 3'-phosphomonoesters
